# regulation of abscisic acid-activated signaling pathway

Organism: Homo sapiens
Source: Gene Ontology annotations
Aspect: biological process
Evidence codes: IBA biological aspect of ancestor

Any process that modulates the frequency, rate or extent of abscisic acid (ABA) signaling.

Genes annotated directly (1):
- LANCL2 (LanC like glutathione S-transferase 2): involved in, IBA

Identifier: GO:0009787
Synonyms: regulation of abscisic acid mediated signalling
Parent terms: is a regulation of signal transduction; is a regulation of cellular response to alcohol
Regulates: regulates abscisic acid-activated signaling pathway
Child terms with annotated genes: positive regulation of abscisic acid-activated signaling pathway (1)
